Gene set: Bradykinin Effects in Inflammation
Species: Homo sapiens
Database: Enrichr library Elsevier Pathway Collection
Set type: genes taking part in a curated pathway
Resource: http://www.transgene.ru/disease-pathways/

Genes (39):
- ACE (angiotensin I converting enzyme)
- AGT (angiotensinogen)
- AGTR1 (angiotensin II receptor type 1)
- AKT1 (AKT serine/threonine kinase 1)
- BDKRB1 (bradykinin receptor B1)
- BDKRB2 (bradykinin receptor B2)
- CPM (carboxypeptidase M)
- CPN1 (carboxypeptidase N subunit 1)
- F11 (coagulation factor XI)
- F12 (coagulation factor XII)
- GNA11 (G protein subunit alpha 11)
- GNAQ (G protein subunit alpha q)
- IL1A (interleukin 1 alpha)
- IL1B (interleukin 1 beta)
- IL1R1 (interleukin 1 receptor type 1)
- IL1RAP (interleukin 1 receptor accessory protein)
- ITPR1 (inositol 1,4,5-trisphosphate receptor type 1)
- KLK1 (kallikrein 1)
- KLKB1 (kallikrein B1)
- KNG1 (kininogen 1)
- MAP2K3 (mitogen-activated protein kinase kinase 3)
- MAP2K6 (mitogen-activated protein kinase kinase 6)
- MAP3K1 (mitogen-activated protein kinase kinase kinase 1)
- MAPK14 (mitogen-activated protein kinase 14)
- MMP1 (matrix metallopeptidase 1)
- NFKBIA (NFKB inhibitor alpha)
- NOS2 (nitric oxide synthase 2)
- NOS3 (nitric oxide synthase 3)
- PDPK1 (3-phosphoinositide dependent protein kinase 1)
- PLAT (plasminogen activator, tissue type)
- PLAU (plasminogen activator, urokinase)
- PLAUR (plasminogen activator, urokinase receptor)
- PLCB1 (phospholipase C beta 1)
- PLCB3 (phospholipase C beta 3)
- PLG (plasminogen)
- PRKCQ (protein kinase C theta)
- PTGES (prostaglandin E synthase)
- RAC1 (Rac family small GTPase 1)
- XPNPEP2 (X-prolyl aminopeptidase 2)
